GO term: aminocarboxymuconate-semialdehyde decarboxylase activity
Species: Macaca mulatta
Database: Gene Ontology annotations
Description: Catalysis of the reaction: 2-amino-3-carboxymuconate 6-semialdehyde + H+ = 2-aminomuconate 6-semialdehyde + CO2.
Identifier: GO:0001760
Synonyms: ACMSD activity
Parent terms: is a carboxy-lyase activity
Aspect: molecular function
Evidence codes: IEA electronic annotation

Genes annotated directly (1):
- ACMSD (aminocarboxymuconate semialdehyde decarboxylase): enables, IEA
